Relations of Homo sapiens TSACC in curated interaction databases, through Pathway Commons

TSACC interacts with ATN1 (IntAct) [PMID 32814053]; CRYAA (IntAct) [PMID 32814053]; DDX39A (BioGRID) [PMID 32393512]; DTNB (IntAct/BioGRID) [PMID 16189514]; FOXP2 (IntAct/BioGRID) [PMID 25416956, 32296183]; KDM1A (IntAct/BioGRID) [PMID 23455924]; KLF11 (IntAct) [PMID 32814053]; LIX1 (IntAct/BioGRID) [PMID 32296183]; NUP58 (IntAct) [PMID 32814053]; PAK1 (IntAct) [PMID 32814053].